# actin filament severing activity

Organism: Candida parapsilosis CDC317
Source: Gene Ontology annotations
Aspect: molecular function
Evidence codes: IEA electronic annotation

Binding to an actin subunit and promoting its dissociation from an actin filament by a local change in actin subunit conformation and orientation, and severing of filaments.

Genes annotated directly (1):
- COF1 (cofilin): enables, IEA

Identifier: GO:0003789
Synonyms: actin depolymerizing activity
Parent terms: is a protein-containing complex destabilizing activity
